Factor: LEO1 (LEO1 component of Paf1/RNA polymerase II complex) (part 1 of 4)
Species: Homo sapiens
Database: GTRD 20.06
Method: at least one ChIP-seq meta-cluster of the factor in the promoter, -1000 to +100 bp from the transcription start site

Bound genes (8860):
A2M, A3GALT2, AAAS, AANAT, AARS1, AARSD1, AASDH, AATBC, ABALON, ABCA11P, ABCA2, ABCA4, ABCA7, ABCB6, ABCB9, ABCC10, ABCD3, ABCE1, ABCF1, ABCF3, ABHD1, ABHD10, ABHD12, ABHD14A, ABHD14A-ACY1,
ABHD14B, ABHD16B, ABHD17A, ABHD17B, ABI2, ABLIM1, ABT1, ABTB1, AC000068.3, AC000123.1, AC001226.1, AC002128.1, AC002128.2, AC002310.2, AC002310.4, AC002470.1, AC002550.2, AC003101.2, AC003102.1, AC003682.1, AC003991.1, AC003992.1, AC004156.1, AC004160.1, AC004233.1,
AC004233.2, AC004263.1, AC004492.1, AC004522.3, AC004528.2, AC004542.1, AC004542.2, AC004771.2, AC004771.3, AC004771.4, AC004803.1, AC004839.2, AC004854.2, AC005041.3, AC005042.2, AC005046.1, AC005070.3, AC005229.4, AC005306.1, AC005329.2, AC005339.1, AC005379.1, AC005391.1, AC005586.2, AC005606.1,
AC005606.2, AC005674.2, AC005696.2, AC005726.1, AC005726.5, AC005779.2, AC005785.1, AC005786.2, AC005789.1, AC005828.4, AC005899.5, AC005921.2, AC005944.1, AC006027.1, AC006116.9, AC006441.3, AC006483.2, AC006538.1, AC006547.2, AC007193.1, AC007283.1, AC007292.2, AC007292.3, AC007378.1, AC007406.5,
AC007637.1, AC007663.3, AC007686.3, AC007823.1, AC007881.3, AC007950.2, AC007991.3, AC008115.1, AC008115.3, AC008115.4, AC008264.2, AC008406.3, AC008429.3, AC008438.2, AC008569.1, AC008608.2, AC008622.2, AC008635.1, AC008655.1, AC008686.1, AC008735.1, AC008735.2, AC008736.2, AC008738.2, AC008738.3,
AC008738.5, AC008750.5, AC008761.1, AC008764.7, AC008825.1, AC008870.1, AC008870.3, AC008875.1, AC008897.2, AC008897.3, AC008906.1, AC008945.1, AC008982.2, AC009065.1, AC009065.7, AC009088.1, AC009088.2, AC009120.2, AC009133.2, AC009133.4, AC009309.1, AC009407.1, AC009570.1, AC009630.2, AC009630.3,
AC009961.1, AC010325.2, AC010326.3, AC010327.5, AC010336.1, AC010503.1, AC010503.2, AC010504.1, AC010536.3, AC010719.1, AC010735.2, AC010761.1, AC010761.2, AC010761.4, AC010761.5, AC010761.6, AC010834.3, AC010883.1, AC010894.3, AC010973.2, AC011005.4, AC011450.1, AC011465.1, AC011472.3, AC011481.1,
AC011495.3, AC011498.2, AC011498.6, AC011595.2, AC011676.1, AC011753.2, AC011815.1, AC011816.2, AC011933.2, AC011933.4, AC012073.1, AC012157.2, AC012181.1, AC012181.2, AC012184.1, AC012313.7, AC012358.3, AC012557.1, AC012557.2, AC012615.1, AC012615.4, AC012676.1, AC013394.1, AC013403.2, AC013472.3,
AC013726.1, AC015674.1, AC015795.1, AC015802.1, AC015802.4, AC015813.1, AC015849.2, AC015912.1, AC015987.1, AC016027.1, AC016405.2, AC016586.1, AC016700.3, AC016738.1, AC016831.1, AC016831.5, AC016957.2, AC016999.1, AC017002.1, AC017002.5, AC017104.3, AC017116.1, AC018557.2, AC018653.3, AC018690.1,
AC018761.2, AC018766.1, AC018926.2, AC019103.1, AC019131.1, AC019254.1, AC020656.1, AC020656.2, AC020659.2, AC020765.2, AC020907.4, AC020978.4, AC021016.2, AC021016.3, AC021739.2, AC022007.1, AC022098.4, AC022154.1, AC022167.1, AC022167.2, AC022201.2, AC022211.3, AC022382.1, AC022509.3, AC022613.2,
AC022784.3, AC023137.1, AC023509.3, AC023790.2, AC024060.1, AC024267.6, AC024575.1, AC024884.2, AC024909.1, AC025031.3, AC025048.1, AC025165.5, AC025262.1, AC025437.4, AC025442.1, AC025857.2, AC026191.1, AC026202.2, AC026202.3, AC026347.1, AC026471.1, AC026471.3, AC026471.4, AC026691.1, AC026740.1,
AC026803.2, AC027290.1, AC027307.1, AC027307.3, AC027373.1, AC027449.1, AC027644.3, AC027682.2, AC027682.3, AC027682.4, AC027682.6, AC034102.3, AC034102.4, AC034198.2, AC040934.1, AC044849.1, AC046195.2, AC048341.2, AC051619.8, AC064801.1, AC064807.3, AC067750.1, AC067751.1, AC067930.1, AC068385.1,
AC068724.1, AC068987.2, AC069148.1, AC069234.1, AC069234.4, AC069287.2, AC073046.1, AC073094.1, AC073263.2, AC073314.1, AC073575.2, AC073641.1, AC073655.1, AC073842.2, AC073896.5, AC073957.1, AC074032.1, AC074044.1, AC074212.1, AC074286.1, AC078846.1, AC078883.2, AC078889.1, AC078909.1, AC078909.2,
AC079174.1, AC079305.1, AC079305.3, AC079313.2, AC080013.5, AC080188.1, AC083862.2, AC083880.1, AC084018.1, AC084018.2, AC084024.3, AC084117.1, AC084125.1, AC084125.4, AC084398.2, AC087164.1, AC087190.1, AC087190.3, AC087239.1, AC087276.1, AC087289.2, AC087388.1, AC087392.5, AC087393.2, AC087620.1,
AC087742.1, AC087893.2, AC090023.2, AC090527.3, AC090607.4, AC090826.2, AC090844.2, AC090912.1, AC090970.1, AC091133.1, AC091133.3, AC091212.1, AC091564.3, AC092069.1, AC092143.2, AC092171.4, AC092295.1, AC092468.1, AC092849.2, AC092944.1, AC093152.1, AC093484.4, AC093503.1, AC093503.2, AC093512.1,
AC093904.1, AC096536.2, AC096649.1, AC096921.2, AC097534.1, AC097724.1, AC098484.2, AC099343.2, AC099508.1, AC099684.3, AC100778.2, AC100778.3, AC100793.2, AC102953.2, AC103691.2, AC103724.3, AC104118.1, AC104123.1, AC104187.1, AC104564.2, AC104564.3, AC104662.2, AC104984.2, AC105020.6, AC105046.1,
AC105137.2, AC105460.1, AC106739.1, AC106782.5, AC106874.1, AC106900.1, AC107027.3, AC108067.1, AC108449.3, AC108673.3, AC108868.2, AC109454.2, AC110285.2, AC110769.2, AC112236.2, AC112907.1, AC112907.3, AC114341.1, AC114730.1, AC114781.2, AC114956.3, AC115618.1, AC115618.2, AC115619.1, AC116025.2,
AC116913.1, AC117383.1, AC117394.2, AC120024.1, AC120053.1, AC120498.9, AC124016.2, AC124057.1, AC124067.4, AC124283.3, AC125257.2, AC125494.1, AC125611.3, AC126773.6, AC127002.2, AC127024.4, AC127024.5, AC127496.6, AC127537.1, AC130343.2, AC131009.2, AC131159.1, AC131971.1, AC132217.1, AC132872.1,
AC132872.3, AC132938.1, AC133550.2, AC133550.3, AC133552.5, AC133644.2, AC134349.1, AC135048.3, AC135050.1, AC135050.5, AC135178.4, AC135457.1, AC137590.1, AC137590.2, AC137630.3, AC137834.2, AC138028.4, AC138028.5, AC138028.6, AC139149.1, AC139530.1, AC139530.3, AC139795.2, AC139887.1, AC139887.4,
AC141002.1, AC142472.1, AC145207.2, AC145207.6, AC145285.3, AC145285.6, AC147651.3, AC211433.2, AC211476.2, AC231533.1, AC233992.1, AC239868.3, AC243585.2, AC244453.2, AC245014.3, AC245052.1, AC245140.2, AC245884.1, AC245884.8, AC245884.9, AC254633.1, ACAA1, ACACA, ACAD11, ACADS,
ACADVL, ACAP1, ACAP3, ACAT1, ACAT2, ACBD4, ACBD5, ACHE, ACIN1, ACKR5, ACLY, ACOT7, ACOX1, ACOX2, ACOX3, ACP2, ACP5, ACSF3, ACSL3, ACSL4, ACSS3, ACTB, ACTG1, ACTG1P16, ACTG1P25,
ACTL6A, ACTMAP, ACTN1, ACTN4, ACTR10, ACTR2, ACTR3, ACTR8, ACVR2A, ACVR2B, ACVR2B-AS1, ACY1, ACYP1, ACYP2, ADAM11, ADAM15, ADAM17, ADAM19, ADAM32, ADAM8, ADAM9, ADAMTS1, ADAMTS10, ADAMTS9, ADAMTSL4,
ADAMTSL5, ADAR, ADAT1, ADAT3, ADCY10, ADCY10P1, ADCY3, ADCY4, ADCY6, ADCY6-DT, ADCY7, ADD1, ADD3, ADD3-AS1, ADGRB3, ADGRE5, ADGRF3, ADGRG6, ADGRL1, ADGRL1-AS1, ADHFE1, ADI1, ADIG, ADK, ADM5,
ADNP, ADNP-AS1, ADNP2, ADORA2A, ADRM1, ADSL, ADSS1, AEBP1, AEBP2, AEN, AF001548.2, AF129408.1, AF213884.3, AFDN, AFF1, AFF4, AFF4-DT, AFG1L, AFP, AGAP2-AS1, AGBL2, AGBL3, AGBL5, AGBL5-AS1, AGER,
AGFG2, AGO2, AGO3, AGPAT1, AGPAT3, AGPAT5, AGPS, AGPS-DT, AGRN, AHCTF1, AHCY, AHCYL1, AHNAK, AHR, AHSA2P, AHSG, AIDA, AIMP1, AIP, AIRIM, AJM1, AJUBA, AK2, AK5, AKAP1,
AKAP1-DT, AKAP19, AKAP2, AKAP8, AKAP8L, AKAP8P1, AKAP9, AKIRIN1, AKR1A1, AKR1D1, AKT1, AKT1S1, AKT2, AL008635.1, AL008718.2, AL009181.1, AL020996.1, AL021707.1, AL021707.3, AL021707.5, AL021707.6, AL021707.8, AL021878.2, AL021937.4, AL023653.1,
AL023803.2, AL023803.3, AL023806.1, AL031186.1, AL031281.2, AL031432.3, AL031600.3, AL031670.1, AL031705.1, AL031709.1, AL031710.2, AL031714.1, AL031717.1, AL031775.1, AL031848.1, AL031963.1, AL034548.1, AL034550.1, AL035658.1, AL049780.2, AL049796.1, AL049840.3, AL049840.5, AL050343.2, AL050343.3,
AL050403.2, AL078599.2, AL080276.2, AL109811.4, AL117332.1, AL117379.1, AL121578.3, AL121761.1, AL121820.2, AL121894.2, AL121906.1, AL121906.2, AL132989.1, AL133215.1, AL133346.1, AL133396.2, AL135905.1, AL136115.2, AL136131.3, AL136141.1, AL136172.1, AL136304.1, AL137009.1, AL137060.3, AL137798.1,
AL137856.1, AL138762.1, AL138831.2, AL138966.2, AL139099.4, AL139161.1, AL139286.2, AL139287.1, AL139288.1, AL139412.1, AL157786.1, AL157871.6, AL158151.3, AL158152.2, AL158211.3, AL160006.1, AL160291.1, AL160408.2, AL160408.5, AL161431.1, AL161756.1, AL162171.1, AL162258.2, AL162274.2, AL162595.2,
AL162724.1, AL163051.2, AL353771.1, AL353803.4, AL354811.1, AL354836.1, AL354892.1, AL355075.3, AL355483.2, AL355490.2, AL355802.3, AL356019.1, AL356481.3, AL356488.2, AL358072.1, AL358472.4, AL358781.1, AL359182.1, AL359711.2, AL359752.1, AL359878.1, AL359921.2, AL359922.2, AL360012.1, AL360181.1,
AL360270.3, AL365205.3, AL365318.1, AL390066.1, AL390294.1, AL391095.1, AL391095.3, AL391834.1, AL391834.2, AL392046.1, AL392172.1, AL445490.1, AL445685.1, AL449043.1, AL450267.1, AL450992.1, AL512380.2, AL512598.1, AL512604.3, AL513165.1, AL513211.1, AL513327.1, AL583722.2, AL583722.3, AL589935.1,
AL590133.1, AL590235.1, AL590714.1, AL590867.1, AL591845.1, AL591895.1, AL592078.1, AL592146.1, AL592166.1, AL596094.1, AL596247.1, AL603832.1, AL603839.1, AL603839.2, AL627171.1, AL645608.1, AL645608.5, AL645608.7, AL645941.1, AL645941.3, AL662797.1, AL663074.1, AL671710.1, AL691403.2, AL731571.1,
AL732292.2, AL732314.6, AL807752.3, AL807752.5, AL929472.3, ALB, ALCAM, ALDH16A1, ALDH2, ALDH3A2, ALDH7A1, ALDH8A1, ALDOA, ALDOC, ALG12, ALG13, ALG2, ALG3, ALG5, ALG9, ALKBH2, ALKBH5, ALYREF, AMACR, AMBP,
AMBRA1, AMD1, AMDHD1, AMDHD2, AMFR, AMH, AMIGO2, AMIGO3, AMMECR1L, AMOTL2, AMPD2, AMPD3, AMT, AMZ2P1, ANAPC13, ANAPC2, ANAPC4, ANAPC5, ANAPC7, ANGEL1, ANGPT2, ANGPTL8, ANKAR, ANKDD1B, ANKFY1,
ANKH, ANKHD1, ANKHD1-DT, ANKIB1, ANKLE2, ANKMY1, ANKRA2, ANKRD10, ANKRD11, ANKRD11-AS2, ANKRD11-AS3, ANKRD12, ANKRD13C-DT, ANKRD13D, ANKRD17, ANKRD17-DT, ANKRD23, ANKRD28, ANKRD33B, ANKRD34C-AS1, ANKRD36B, ANKRD36C, ANKRD37, ANKRD39, ANKRD40,
ANKRD44, ANKRD50, ANKRD6, ANKRD62, ANKRD63, ANKS1B, ANKS3, ANLN, ANO1, ANO10, ANO9, ANP32A, ANP32B, ANP32E, ANPEP, ANTKMT, ANTXR2, ANXA1, ANXA11, ANXA2, ANXA4, ANXA5, AOC2, AOC3, AOPEP,
AP000254.2, AP000347.2, AP000350.5, AP000640.1, AP000757.2, AP000763.4, AP000769.2, AP000781.1, AP000808.1, AP000873.4, AP000879.1, AP000919.4, AP001062.1, AP001062.3, AP001094.1, AP001107.2, AP001107.3, AP001107.5, AP001157.1, AP001160.3, AP001178.1, AP001363.2, AP001412.1, AP001432.1, AP001453.1,
AP001496.2, AP001972.4, AP002433.1, AP002439.1, AP002478.2, AP002807.1, AP003068.1, AP003068.3, AP003071.1, AP003096.1, AP003119.3, AP003419.2, AP003680.1, AP003717.1, AP004609.3, AP005137.2, AP005329.3, AP005432.2, AP006287.2, AP006621.1, AP006623.1, AP1AR, AP1G1, AP1G2, AP2A1,
AP2B1, AP2M1, AP2S1, AP3D1, AP3M2, AP3S1, AP3S2, AP4M1, AP4S1, AP5Z1, APBA1, APBB1, APBB2, APC2, APEH, APEX1, APH1B, API5, APLP2, APOA2, APOB, APOE, APOLD1, APOM, APP,
APPL2, APRG1, APRT, APTR, APTX, AQP11, AQP6, AQP7, AQR, ARAF, ARAP1, ARB2A, ARCN1, ARF1, ARF4, ARF6, ARFGAP1, ARFGAP2, ARFGEF1, ARFGEF1-DT, ARFIP2, ARFRP1, ARG1, ARGLU1, ARHGAP1,
ARHGAP12, ARHGAP21, ARHGAP29, ARHGAP29-AS1, ARHGAP4, ARHGAP40, ARHGAP45, ARHGAP5, ARHGDIA, ARHGEF1, ARHGEF10L, ARHGEF17, ARHGEF19, ARHGEF2, ARHGEF2-AS2, ARHGEF3, ARHGEF37, ARHGEF39, ARHGEF40, ARID1A, ARID1B, ARID2, ARID3A, ARID3B, ARID4A,
ARID4B, ARIH1, ARIH2OS, ARL10, ARL2, ARL2-SNX15, ARL3, ARL4A, ARL5B, ARL6IP1, ARL6IP4, ARL6IP6, ARL8A, ARL8BP1, ARL9, ARMC3, ARMC5, ARMC7, ARMH1, ARPC1B, ARPC1BP1, ARPC2, ARPC3, ARPC4, ARPC4-TTLL3,
ARPC5, ARPC5L, ARPP19, ARRDC1, ARRDC2, ARRDC3, ARRDC3-AS1, ARSD, ARTN, ARVCF, ASAH1, ASAH2B, ASAP1, ASAP2, ASB1, ASB13, ASB16, ASB16-AS1, ASCC1, ASGR1, ASH1L, ASH2L, ASIC3, ASIP, ASPDH,
ASTE1, ASXL1, ATAD2, ATAD3A, ATAD3B, ATAT1, ATE1, ATF1, ATF3, ATF4, ATF5, ATF7-NPFF, ATF7IP, ATG12, ATG13, ATG16L1, ATG16L2, ATG3, ATG4B, ATG4D, ATG5, ATIC, ATL1, ATM, ATMIN,
ATN1, ATOSA, ATOX1, ATP10B, ATP11A, ATP11B, ATP13A1, ATP13A2, ATP13A3, ATP1A1, ATP1B1, ATP1B3, ATP2A1, ATP2A2, ATP2B1, ATP2B1-AS1, ATP2C1, ATP2C2, ATP5F1A, ATP5F1B, ATP5F1E, ATP5MC1, ATP5MC2, ATP5ME, ATP5MF,
ATP5PF, ATP6V0A1, ATP6V0B, ATP6V0C, ATP6V0D1, ATP6V1C2, ATP6V1F, ATP6V1G2, ATP6V1G2-DDX39B, ATP6V1H, ATP8B1-AS1, ATP8B3, ATP8B4, ATPAF2, ATPSCKMT, ATRAID, ATXN2, ATXN2L, ATXN7L2, ATXN7L3, ATXN7L3-AS1, AUNIP, AURKA, AURKAIP1, AURKC,
AVIL, AVPR2, AXDND1, AXIN2, AXL, AZIN1, AZU1, B2M, B3GALNT2, B3GALT4, B3GAT3, B3GNT4, B3GNT8, B4GALNT1, B4GALNT4, B4GALT2, B4GALT3, B4GALT7, B4GAT1, B4GAT1-DT, B9D1, BABAM1, BACC1, BACE1, BACH1-IT1,
BACH2, BAD, BAG4, BAG6, BAHCC1, BAIAP2, BANP, BAP1, BARHL1, BAX, BAZ2A, BAZ2B, BBC3, BBIP1, BBOF1, BBS1, BCAM, BCAN, BCAN-AS2, BCAP29, BCAR1, BCAR3, BCAT2, BCKDHA, BCKDK,
BCL2, BCL2L1, BCL2L1-AS1, BCL2L11, BCL2L12, BCL2L13, BCL3, BCL6, BCL7B, BCL9, BCL9L, BCLAF1, BCOR, BCR, BCS1L, BDH2, BEND3, BET1L, BEX3, BGLAP, BHLHA15, BHLHE40, BHLHE40-AS1, BHLHE41, BICC1,
BICD1, BICD2, BICDL1, BICRA, BICRAL, BIN3, BIRC6, BKGD, BLCAP, BLOC1S1, BLOC1S2, BLOC1S3, BLOC1S6, BLTP2, BLTP3B, BLTP3B-DT, BMI1, BMP1, BMP4, BMP8A, BMPR1A, BMS1, BMS1P4, BMS1P4-AGAP5, BNIP2,
BOC, BOD1, BOD1L1, BOLA1, BOLA2P3, BOLA3, BOLA3-DT, BOP1, BORCS5, BORCS7, BPHL, BPTF, BRAT1, BRCA1, BRCA2, BRD1, BRD10, BRD2, BRD3, BRD3OS, BRD4, BRD9, BRF1, BRI3, BRICD5,
BRMS1, BROX, BRPF3, BRSK1, BRSK2, BRWD1, BSCL2, BSG, BSN-DT, BTBD16, BTBD18, BTBD19, BTBD2, BTBD3, BTBD6, BTG1, BTG2-DT, BTG3-AS1, BTK, BTN2A1, BUB1, BUB1B, BUB3, BUD13, BUD13-DT,
BUD23, BUD31, BX284668.6, BX323046.1, BYSL, BZW1, BZW1-AS1, C10orf143, C10orf88, C10orf95, C10orf95-AS1, C11orf24, C11orf58, C11orf98, C12orf57, C14orf119, C14orf93, C15orf62, C16orf46, C16orf95, C16orf95-DT, C17orf107, C17orf75, C18orf32, C19orf12,
C19orf38, C19orf48P, C19orf53, C19orf85, C1orf122, C1orf167, C1orf174, C1orf198, C1orf216, C1orf220, C1orf35, C1orf56, C1orf74, C1QTNF1, C1QTNF6, C1QTNF8, C1R, C1RL, C1RL-AS1, C2, C20orf144, C20orf204, C21orf58, C22orf15, C22orf39,
C22orf46P, C2CD2L, C2orf42, C2orf68, C2orf76, C3, C3orf18, C3orf62, C3orf86P, C4orf36, C5AR1, C5orf15, C5orf24, C5orf47, C6orf47, C6orf52, C6orf62, C7orf25, C8orf58, C8orf76, C8orf82, C9orf153, C9orf163, C9orf43, C9orf85,
CA11, CA13, CA14, CA15P1, CA5B, CA5BP1, CA9, CAAP1, CAB39L, CABIN1, CABYR, CACFD1, CACNA2D4, CACNG2, CACYBP, CAD, CADM4, CALB1, CALM1, CALM3, CALML4, CALR, CAMK2D, CAMSAP2, CAMSAP3,
CAMTA2, CANX, CAP1, CAPN1, CAPN1-AS1, CAPN12, CAPN15, CAPN2, CAPN5, CAPNS1, CAPRIN1, CAPS2, CAPZA1, CAPZB, CARD9, CARHSP1, CARHSP1-DT, CARM1, CARMIL2, CARS2, CASC11, CASC3, CASKIN2, CASP3, CASP6,
CASP8AP2, CASP9, CAST, CASTOR3P, CAT, CATSPER2P1, CATSPERD, CATSPERG, CATSPERH, CATSPERT, CBFA2T2, CBFB, CBLL1, CBLL1-AS1, CBLN3, CBX3, CBX4, CBX5, CC2D1B, CC2D2A, CC2D2B, CCAR1, CCAR2, CCDC106, CCDC107,
CCDC117, CCDC12, CCDC124, CCDC137, CCDC138, CCDC14, CCDC142, CCDC144A, CCDC146, CCDC148, CCDC152, CCDC154, CCDC157, CCDC169, CCDC169-SOHLH2, CCDC17, CCDC175, CCDC18, CCDC181, CCDC183, CCDC194, CCDC24, CCDC28B, CCDC30, CCDC34,
CCDC38, CCDC42, CCDC50, CCDC57, CCDC59, CCDC62, CCDC77, CCDC78, CCDC83, CCDC86, CCDC9, CCDC90B, CCDC97, CCL20, CCN1, CCNB1IP1, CCNB2, CCNC, CCND1, CCND3, CCNDBP1, CCNG1, CCNG2, CCNH, CCNI,
CCNK, CCNL1, CCNL2, CCNP, CCNT1, CCSAP, CCT2, CCT3, CCT4, CCT5, CCT6A, CCT6B, CCT7, CCT8, CD151, CD164, CD24, CD2AP, CD2BP2, CD320, CD37, CD44, CD63, CD63-AS1, CD68,
CD81, CD8A, CDC16, CDC20, CDC20-DT, CDC25A, CDC25B, CDC25C, CDC34, CDC37, CDC37L1, CDC37L1-DT, CDC42, CDC42BPA, CDC42EP1, CDC42EP2, CDC42SE1, CDC45, CDC50A, CDC6, CDC7, CDC73, CDCA3, CDH2, CDH24,
CDHR2, CDHR5, CDIP1, CDK10, CDK11A, CDK12, CDK13, CDK16, CDK17, CDK18, CDK2, CDK2AP1, CDK2AP2, CDK4, CDK5R1, CDK5RAP2, CDK6, CDK6-AS1, CDK7, CDKL3, CDKN1B, CDKN2AIP, CDKN2C, CDKN2D, CDKN3,
CDPF1, CDR2, CDR2-DT, CDT1, CDV3, CEACAM1, CEACAM16, CEACAM16-AS1, CEACAM19, CEBPA-DT, CEBPB-AS1, CEBPG, CECR2, CEL, CELF1, CELF6, CELSR1, CELSR3, CEMIP, CEMP1, CENATAC, CEND1, CENPB, CENPBD1P, CENPF,
CENPM, CENPN, CENPT, CENPV, CENPX, CEP170, CEP170B, CEP192, CEP250, CEP43, CEP44, CEP57, CEP63, CEP68, CEP95, CEPT1, CERS2, CES2, CETN3, CETN3-AS1, CFAP141, CFAP144, CFAP157, CFAP206, CFAP36,
CFAP410, CFAP418, CFAP53, CFAP57, CFAP61, CFB, CFD, CFL1, CFLAR, CFLAR-AS1, CGGBP1, CHAC1, CHAC2, CHADL, CHAF1B, CHAMP1, CHCHD2, CHCHD5, CHD1, CHD1L, CHD2, CHD6, CHD8, CHEK1, CHEK2,
CHERP, CHFR, CHGB, CHI3L1, CHID1, CHIT1, CHKA, CHKB, CHKB-CPT1B, CHLSN, CHML, CHMP1B, CHMP2A, CHMP3, CHMP4A, CHN2, CHPF2, CHPT1, CHRAC1, CHRNA10, CHRNA2, CHRNB2, CHRNG, CHST12, CHSY1,
CHTF18, CHTF8, CHTOP, CHUK, CHURC1-FNTB, CIBAR1, CIC, CIDEB, CIDECP1, CILP2, CIMAP1B, CIMIP5, CIRBP, CIRBP-AS1, CISD2, CISD3, CITED2, CKAP4, CKAP5, CKB, CKS1B, CKS2, CLASP1, CLASRP, CLBA1,
CLCN2, CLCN7, CLDN1, CLDN15, CLDN16, CLDN5, CLDN7, CLDND2, CLEC4OP, CLHC1, CLIC1, CLIC3, CLIP1, CLK1, CLK2, CLK3, CLMP, CLN3, CLNS1A, CLOCK, CLP1, CLPB, CLPTM1, CLSTN1, CLSTN3,
CLTC, CLU, CLUH, CLUL1, CMC2, CMIP, CMPK1, CMPK1P2, CMTM2, CMTM3, CMYA5, CNBD2, CNBP, CNIH2, CNIH3, CNKSR1, CNKSR3, CNN1, CNN2, CNN3, CNNM2, CNNM3, CNOT1, CNOT11, CNOT12,
CNOT3, CNOT6, CNOT7, CNOT8, CNOT9, CNP, CNPPD1, CNPY2, CNPY4, CNTNAP2, COA4, COA5, COA7, COASY, COBLL1, COCH, COCH-AS1, COG1, COG2, COG3, COG4, COG7, COG8, COL11A2, COL16A1,
COL18A1, COL1A1, COL20A1, COL6A4P1, COL9A2, COL9A3, COMMD1, COMMD10, COMMD3, COMMD5, COMMD6, COMT, COMTD1, COPB1, COPE, COPG1, COPS3, COPS5, COQ10A, COQ3, COQ4, COQ7, COQ7-DT, COQ8A, COQ8B,
COQ9, CORIN, CORO1A, CORO1B, CORO1C, CORO6, CORO7, CORO7-PAM16, COX14, COX15, COX18, COX19, COX20, COX4I1, COX7A1, COX7A2, COX7C, COXFA4L2, COXFA4L3, CPB2-AS1, CPEB2, CPEB2-DT, CPLX2, CPNE1, CPNE8,
CPOX, CPSF1, CPSF4, CPSF7, CPT1B, CPT1C, CPT2, CPVL, CR936218.1, CRACR2B, CRAT, CRBN, CRCP, CREB1, CREB3, CREB3L1, CREB3L4, CREBBP, CREBZF, CRELD1, CREM, CRIM1, CRIP1, CRIP2, CRK,
CRLF1, CRLF3, CRLS1, CRNKL1, CROCCP2, CRPPA, CRTC2, CRY2, CS, CSAD, CSDE1, CSE1L-DT, CSF1R, CSF3R, CSK, CSKMT, CSNK1A1, CSNK1D, CSNK1E, CSNK1G1, CSNK1G2, CSNK1G2-AS1, CSNK2A1, CSNK2A2, CSNK2B,
CSPG5, CSPP1, CSRNP1, CSRNP2, CSTF1, CTBP1, CTBP1-DT, CTC1, CTDNEP1, CTDP1, CTDSP1, CTDSP2, CTDSPL, CTDSPL2, CTF1, CTHRC1, CTIF, CTNNAL1, CTNNB1, CTNND1, CTNND2, CTPS1, CTRC, CTRL, CTSA,
CTSB, CTSC, CTSD, CTSH, CTSK, CTSZ, CTTN, CTU2, CTXN1, CUEDC2, CUL4A, CUL4B, CUL7, CUL9, CUTA, CUTC, CUX1, CWC25, CWF19L1, CXorf38, CXXC4-AS1, CXXC5, CXXC5-AS1, CYB5B, CYB5D1,
CYB5R2, CYB5R3, CYB5R4, CYBA, CYBC1, CYC1, CYCS, CYP26C1, CYP27B1, CYP2D6, CYP2D8P, CYP2E1, CYP2R1, CYP2T1P, CYP2W1, CYP4V2, CYP51A1, CYREN, CYRIB, CYSRT1, CYSTM1, CYTH2, CYTOR, CZIB, CZIB-DT,
D2HGDH, DAAM1, DAB1, DAG1, DAGLA, DAGLB, DALRD3, DANCR, DAP, DAP-DT, DAP3, DAPK3, DARS1-AS1, DAXX, DAZAP1, DAZAP2, DBI, DBIL5P, DBN1, DBP, DCAF11, DCAF13, DCAF17, DCAF6, DCAF8,
DCAKD, DCBLD2, DCDC2, DCLRE1A, DCP1A, DCP2, DCPS, DCTN1, DCTN2, DCTN4, DCTN6, DCTN6-DT, DCTPP1, DCUN1D3, DCUN1D4, DCXR, DCXR-DT, DDAH2, DDB1, DDB2, DDHD2, DDIT3, DDIT4-AS1, DDOST, DDRGK1,
DDX10P2, DDX11, DDX11-AS1, DDX11L10, DDX11L17, DDX17, DDX18, DDX19A, DDX19A-DT, DDX19B, DDX21, DDX23, DDX24, DDX31, DDX39A, DDX39B, DDX3X, DDX41, DDX42, DDX43, DDX49, DDX5, DDX51, DDX54, DDX55,
DDX56, DDX59, DDX6, DDX60L, DEAF1, DECR2, DEDD, DEDD2, DEF6, DEF8, DEGS1, DEK, DENND2B, DENND2D, DENND3, DENND4A, DENND4B, DENND5B, DENND5B-AS1, DENND6B, DENR, DEPDC5, DERA, DERL2, DERL3,
DESI1, DESI2, DET1, DGAT1, DGCR6L, DGCR8, DGKA, DGKH, DGKI, DGKQ, DGKZ, DGUOK-AS1, DHCR24, DHCR7, DHFR, DHFR2, DHPS, DHRS1, DHRS11, DHRS12, DHRS13, DHRS3, DHRS4, DHRS4-AS1, DHRS7,
DHRS9, DHX15, DHX30, DHX33, DHX34, DHX36, DHX38, DHX8, DHX9, DIAPH1, DIAPH1-AS1, DIAPH3, DIDO1, DIP2A, DIP2B, DIPK1B, DIRAS1, DIRC3, DIS3, DIS3L, DKK1, DKKL1, DLAT, DLC1, DLEC1,
DLEU2, DLG1, DLG1-AS1, DLG4, DLG5, DLGAP1-AS6, DLGAP4, DLGAP4-AS1, DLK2, DLX1, DLX4, DLX6, DMAC2, DMAP1, DMBT1L1, DMKN, DMPK, DMRT1, DMRTA2, DMTN, DMWD, DNA2, DNAAF1, DNAAF5, DNAAF9,
DNAH1, DNAH10, DNAH17, DNAH6, DNAI7, DNAJA3, DNAJB1, DNAJB11, DNAJB12, DNAJB14, DNAJB7, DNAJC13, DNAJC14, DNAJC16, DNAJC2, DNAJC21, DNAJC27, DNAJC27-AS1, DNAJC4, DNAJC5, DNAJC9, DNAJC9-AS1, DNALI1, DNASE1, DNASE1L2,
DND1, DNLZ, DNM1L, DNM2, DNMBP, DNMBP-AS1, DNMT1, DNMT3A, DNTTIP2, DOC2A, DOCK2, DOCK6, DOCK8, DOK1, DOK3, DOK7, DONSON, DOT1L, DPAGT1, DPCD, DPF1, DPH3, DPH5, DPH5-DT, DPH7,
DPM2, DPP3, DPP7, DPP8, DPP9, DPY19L3, DPY19L3-DT, DPYSL2, DPYSL4, DQX1, DR1, DRAM1, DRAM2, DRC1, DRC10, DRC4, DRC5, DRC8, DRC9, DROSHA, DSCAML1, DSCC1, DSE, DSN1, DST,
DSTNP3, DTD1, DTNA, DTX1, DTYMK, DUS1L, DUS3L, DUSP1, DUSP13B, DUSP16, DUSP28, DUSP3, DUSP6, DUSP9, DUT, DUT-AS1, DUX4L37, DVL1, DVL2, DXO, DYNC1H1, DYNC1LI1, DYNC1LI2, DYNC2I1, DYNLL1,
DYNLL2-DT, DYNLRB1, DYNLT1, DYNLT2, DYNLT4, DYRK1A, DYRK1B, DYRK4, DZANK1, DZIP1L, E2F3, E2F4, E2F6, E2F8, E4F1, EBAG9, EBI3, EBNA1BP2, EBP, EBPL, ECD, ECE1, ECE2, ECH1, ECHDC1,
ECHDC2, ECHS1, ECI1, ECI1-AS1, ECM1, ECPAS, ECT2, EDC3, EDC4, EDEM1, EDEM2, EDRF1, EDRF1-AS1, EEA1, EED, EEF1A1, EEF1AKMT1, EEF1AKMT3, EEF1B2, EEF1D, EEF1G, EEF2, EEFSEC, EFCAB12, EFCAB5,
EFEMP2, EFHD1, EFNA3, EFNA4, EFNA4-EFNA3, EFR3B, EFTUD2, EGFL8, EGFR, EGFR-AS1, EGLN2, EGR3, EHBP1-AS1, EHBP1L1, EHD1, EHD2, EHMT1, EID3, EIF1, EIF1AX, EIF1B, EIF2A, EIF2AK1, EIF2AK3, EIF2AK4,
EIF2B1, EIF2B2, EIF2B4, EIF2B5, EIF2D, EIF3A, EIF3B, EIF3D, EIF3E, EIF3G, EIF3J, EIF3J-DT, EIF3L, EIF4A1, EIF4A2, EIF4A3, EIF4B, EIF4E, EIF4E2, EIF4EBP3, EIF4ENIF1, EIF4G1, EIF4G2, EIF4H, EIF5,
EIF5A, EIF5B, EIF6, EIPR1, ELAVL1, ELF1, ELF3, ELFN1, ELK1, ELK3, ELL, ELL2, ELL3, ELMO3, ELMOD2, ELOA, ELOA-AS1, ELOB, ELOVL1, ELOVL2, ELOVL2-AS1, ELOVL6, ELP4, ELP5, EMC1-AS1,
EMC2, EMC3, EMC6, EMC7, EMC8, EMC9, EMD, EME1, EME2, EMG1, EMG1-1, EMID1, EMILIN2, EML2, EML3, EML6, EMP3, ENAH, ENC1, ENKD1, ENKUR, ENO1, ENO1-AS1, ENO3, ENOPH1,
ENOSF1, ENPP3, ENSA, ENSG00000004866, ENSG00000111671, ENSG00000115239, ENSG00000124593, ENSG00000130703, ENSG00000140650, ENSG00000141858, ENSG00000141979, ENSG00000142539, ENSG00000144785, ENSG00000145979, ENSG00000148362, ENSG00000154874, ENSG00000156273, ENSG00000158169, ENSG00000159216, ENSG00000163156, ENSG00000163602, ENSG00000164053, ENSG00000166272, ENSG00000166848, ENSG00000167774,
ENSG00000167807, ENSG00000168852, ENSG00000169093, ENSG00000170919, ENSG00000171714, ENSG00000172974, ENSG00000176124, ENSG00000176289, ENSG00000176700, ENSG00000176912, ENSG00000177337, ENSG00000177418, ENSG00000177738, ENSG00000179082, ENSG00000180385, ENSG00000180610, ENSG00000181222, ENSG00000182057, ENSG00000182109, ENSG00000182230, ENSG00000182621, ENSG00000182912, ENSG00000183308, ENSG00000184068, ENSG00000184414,
ENSG00000185168, ENSG00000186301, ENSG00000186448, ENSG00000186854, ENSG00000188223, ENSG00000196605, ENSG00000196951, ENSG00000197182, ENSG00000197912, ENSG00000198211, ENSG00000200084, ENSG00000201592, ENSG00000201882, ENSG00000202093, ENSG00000203321, ENSG00000203441, ENSG00000203709, ENSG00000203761, ENSG00000203804, ENSG00000204055, ENSG00000204685, ENSG00000205534, ENSG00000205794, ENSG00000205971, ENSG00000206417,
ENSG00000206828, ENSG00000211683, ENSG00000212541, ENSG00000213104, ENSG00000213209, ENSG00000213232, ENSG00000213453, ENSG00000213509, ENSG00000213888, ENSG00000213904, ENSG00000213999, ENSG00000214041, ENSG00000214289, ENSG00000214439, ENSG00000214455, ENSG00000214646, ENSG00000215067, ENSG00000215154, ENSG00000215156, ENSG00000215158, ENSG00000215440, ENSG00000215790, ENSG00000216331, ENSG00000216687, ENSG00000217653,
ENSG00000217783, ENSG00000217862, ENSG00000218300, ENSG00000220804, ENSG00000221990, ENSG00000222449, ENSG00000223398, ENSG00000223473, ENSG00000223478, ENSG00000223653, ENSG00000223725, ENSG00000223734, ENSG00000223745, ENSG00000223749, ENSG00000223768, ENSG00000223799, ENSG00000223825, ENSG00000224014, ENSG00000224043, ENSG00000224066, ENSG00000224086, ENSG00000224157, ENSG00000224321, ENSG00000224418, ENSG00000224448,
ENSG00000224467, ENSG00000224505, ENSG00000224579, ENSG00000224616, ENSG00000224647, ENSG00000224680, ENSG00000224751, ENSG00000224988, ENSG00000225138, ENSG00000225234, ENSG00000225401, ENSG00000225506, ENSG00000225675, ENSG00000225727, ENSG00000225808, ENSG00000225850, ENSG00000225969, ENSG00000225979, ENSG00000226200, ENSG00000226352, ENSG00000226419, ENSG00000226425, ENSG00000226747, ENSG00000226756, ENSG00000226803,
ENSG00000226864, ENSG00000226942, ENSG00000226970, ENSG00000227036, ENSG00000227135, ENSG00000227198, ENSG00000227262, ENSG00000227540, ENSG00000227543, ENSG00000227775, ENSG00000227799, ENSG00000227953, ENSG00000227959, ENSG00000228146, ENSG00000228175, ENSG00000228201, ENSG00000228242, ENSG00000228265, ENSG00000228274, ENSG00000228275, ENSG00000228293, ENSG00000228322, ENSG00000228323, ENSG00000228348, ENSG00000228350,
ENSG00000228352, ENSG00000228393, ENSG00000228404, ENSG00000228477, ENSG00000228492, ENSG00000228624, ENSG00000228643, ENSG00000228791, ENSG00000228998, ENSG00000229036, ENSG00000229291, ENSG00000229299, ENSG00000229388, ENSG00000229390, ENSG00000229431, ENSG00000229498, ENSG00000229539, ENSG00000229666, ENSG00000229758, ENSG00000229766, ENSG00000229816, ENSG00000229862, ENSG00000229931, ENSG00000229947, ENSG00000230003,
ENSG00000230091, ENSG00000230185, ENSG00000230289, ENSG00000230530, ENSG00000230551, ENSG00000230555, ENSG00000230695, ENSG00000230832, ENSG00000230866, ENSG00000230914, ENSG00000230955, ENSG00000231160, ENSG00000231188, ENSG00000231294, ENSG00000231304, ENSG00000231441, ENSG00000231655, ENSG00000231770, ENSG00000231793, ENSG00000231856, ENSG00000231888, ENSG00000232098, ENSG00000232104, ENSG00000232142, ENSG00000232202,
ENSG00000232220, ENSG00000232352, ENSG00000232480, ENSG00000232542, ENSG00000232768, ENSG00000232874, ENSG00000232882, ENSG00000232912, ENSG00000233058, ENSG00000233081, ENSG00000233108, ENSG00000233203, ENSG00000233246, ENSG00000233367, ENSG00000233396, ENSG00000233483, ENSG00000233509, ENSG00000233547, ENSG00000233672, ENSG00000233723, ENSG00000233797, ENSG00000233825, ENSG00000233937, ENSG00000234076, ENSG00000234233,
ENSG00000234353, ENSG00000234383, ENSG00000234476, ENSG00000234509, ENSG00000234535, ENSG00000234571, ENSG00000234678, ENSG00000234688, ENSG00000234771, ENSG00000234789, ENSG00000234816, ENSG00000234928, ENSG00000234961, ENSG00000235021, ENSG00000235042, ENSG00000235079, ENSG00000235159, ENSG00000235214, ENSG00000235298, ENSG00000235333, ENSG00000235351, ENSG00000235354, ENSG00000235408, ENSG00000235663, ENSG00000235910,
ENSG00000236115, ENSG00000236153, ENSG00000236156, ENSG00000236200, ENSG00000236255, ENSG00000236269, ENSG00000236409, ENSG00000236519, ENSG00000236540, ENSG00000236643, ENSG00000236677, ENSG00000236710, ENSG00000236867, ENSG00000237054, ENSG00000237753, ENSG00000237758, ENSG00000237848, ENSG00000237980, ENSG00000238045, ENSG00000238123, ENSG00000238151, ENSG00000238178, ENSG00000238221, ENSG00000238279, ENSG00000238290,
ENSG00000238344, ENSG00000239445, ENSG00000239486, ENSG00000239503, ENSG00000239569, ENSG00000239602, ENSG00000239763, ENSG00000239899, ENSG00000239912, ENSG00000239985, ENSG00000240050, ENSG00000240063, ENSG00000240338, ENSG00000240350, ENSG00000240790, ENSG00000240974, ENSG00000241073, ENSG00000241146, ENSG00000242073, ENSG00000242531, ENSG00000242602, ENSG00000242687, ENSG00000242797, ENSG00000243024, ENSG00000243243
